# glucose-6-phosphate dehydrogenase activity

Organism: Drosophila melanogaster
Source: Gene Ontology annotations
Aspect: molecular function
Evidence codes: IBA biological aspect of ancestor; IDA direct assay; IEA electronic annotation; IKR key residues; IMP mutant phenotype; ISS sequence or structural similarity

Catalysis of the reaction: D-glucose 6-phosphate + NADP+ = D-glucono-1,5-lactone 6-phosphate + NADPH + H+.

Genes annotated directly (1):
- Zw (Zwischenferment): enables, IMP PMID:18809674; IMP PMID:28132818; IDA PMID:38739777; IMP PMID:4149211; 4 more

Shown not to apply (1):
- CG7140 (uncharacterized protein): enables, IKR PMID:39975507

Identifier: GO:0004345
Synonyms: 6-phosphoglucose dehydrogenase activity; D-glucose 6-phosphate dehydrogenase activity; G6PDH; glucose 6-phosphate dehydrogenase (NADP) activity; glucose-6-phosphate 1-dehydrogenase activity; NADP-dependent glucose 6-phosphate dehydrogenase activity
Parent terms: is a oxidoreductase activity, acting on the CH-OH group of donors, NAD or NADP as acceptor
